microRNA family: miR-382-5p
Species: Homo sapiens
Database: TargetScan Human 7.2
Method: predicted from conserved seed matches in 3' UTRs; 8mer sites are usually the strongest, then 7mer-m8 and 7mer-A1

Predicted targets whose best site is 7mer-a1 (22):
- ARHGEF12 (Rho guanine nucleotide exchange factor 12)
- ARPC2 (actin related protein 2/3 complex subunit 2)
- COL8A1 (collagen type VIII alpha 1 chain)
- CPSF2 (cleavage and polyadenylation specific factor 2)
- FLI1 (Fli-1 proto-oncogene, ETS transcription factor)
- FYTTD1 (forty-two-three domain containing 1)
- GAN (gigaxonin)
- GGACT (gamma-glutamylamine cyclotransferase)
- HHIP (hedgehog interacting protein)
- HSPD1 (heat shock protein family D (Hsp60) member 1)
- IGFBP5 (insulin like growth factor binding protein 5)
- KPNA1 (karyopherin subunit alpha 1)
- MYPN (myopalladin)
- NOL4L (nucleolar protein 4 like)
- OTUD7B (OTU deubiquitinase 7B)
- SAMD5 (sterile alpha motif domain containing 5)
- SH3GLB1 (SH3 domain containing GRB2 like, endophilin B1)
- SIRPA (signal regulatory protein alpha)
- SLC45A4 (solute carrier family 45 member 4)
- SRSF1 (serine and arginine rich splicing factor 1)
- TIMM22 (translocase of inner mitochondrial membrane 22)
- UBE2G1 (ubiquitin conjugating enzyme E2 G1)

Predicted targets whose best site is 7mer-m8 (136):
YTHDC1 CT62 THBD HNMT UBE2H USP8 NFIB PAM HMGN3 HSPBAP1 RUNX1 FAM168B RASGRF1 BACH1 RPP30 PDPK1 SLC26A3 DLX3 SKP1 PDE5A SIK2 GPR155 TMEM26 CHDH NKX2-5
PLOD2 GABRB3 RUNX3 PAPOLG KCNQ3 BTBD3 SMOC1 TET3 P2RX6 HIPK3 DHX15 SAE1 UBTF NEURL1B APPBP2 STK35 PSME3 SLC7A14 GRK5 XPR1 ZNF280C IKZF3 PLEKHG1 EIF3J MXD1
LPP TLCD5 SLC71A2 STX6 SCYL3 OST4 PSPH SYNC PAPLN IRF2BP2 ELAVL4 OCIAD2 RPE COL1A1 SRGAP2 YBX1 ARID1B OTUD6B NLK SSR3 EEF1A1 HACD1 TMEM135 ATP8B1 FOXD3
RHEX SMURF2 METTL21A SMARCAD1 TTC28 NDUFA2 JAM2 DCAF12 LRATD2 EN2 MIEF1 GM2A LIMD2 SLC35A5 SMC3 DIMT1 RERG SENP6 KMT5A NR2F2 PLXNC1 PLPPR2 NEGR1 LHFPL3 GALNT13
MON1B GPKOW HOXB2 AKIRIN1 LSAMP EXOC4 TMEM181 HS3ST3B1 PTGFRN VEZF1 ARFGEF1 PFKM BACE1 LMX1A NT5DC4 ZNF197 KLHL42 ENSG00000111780 SLC16A13 NDFIP2 LMTK3 POLA2 STC1 RP11-422N16.3 CILK1
RHD NUDT17 LRP12 PAPOLA SPCS2 EPC2 FAM184B GATC CLTC CASKIN1 SLC17A6

Predicted targets whose best site is 8mer (60):
AAK1, ALG10B, AMOTL2, ANKS1A, ARIH2, ATP5F1C, BTBD7, CDK13, CLPX, CPEB3, CTDSPL2, DDX3X, DGKH, DICER1, DLEU1, DR1, DYRK2, F2RL1, FBN1, FBXO28, FOXN2, GABRA4, GFPT1, GPR158, GPR176,
GTF3C6, HSPA2, IL1RAPL1, MBNL1, MMP16, NAALADL2, NAV3, NDC1, NKAP, PLCB4, PPP2R1B, PTEN, SCD, SCIMP, SCRG1, SFR1, SGTB, SHC4, SLAIN1, SLCO1A2, SMARCA5, SOAT1, SYT1, TENM3, TNPO1,
TOP1, TOR1B, TPPP, TSPYL1, UBN2, WDR55, ZCCHC14, ZNF283, ZNF451, ZNRF3
